GO term: negative regulation of DNA biosynthetic process
Species: Bos taurus
Database: Gene Ontology annotations
Description: Any process that stops, prevents or reduces the frequency, rate or extent of DNA biosynthetic process.
Identifier: GO:2000279
Synonyms: negative regulation of DNA anabolism; negative regulation of DNA biosynthesis; negative regulation of DNA formation; negative regulation of DNA synthesis
Parent terms: is a negative regulation of macromolecule biosynthetic process; is a negative regulation of DNA metabolic process; is a regulation of DNA biosynthetic process
Regulates: negatively regulates DNA biosynthetic process
Child terms with annotated genes: negative regulation of telomere maintenance via telomerase (10)
Aspect: biological process
Evidence codes: IEA electronic annotation

Genes annotated directly: involved in, IEA (4):
ANKRD1 DACH1 CDKN1A NIBAN2

Further genes annotated to more specific terms (10):
EXOSC10, PIF1, ACD, CTC1, NAT10, TINF2, HNRNPA1, DCP2, TEN1, POT1
